# MGP binding targets

Organism: Arabidopsis thaliana
Source: Plant Cistrome DAP-seq (O'Malley et al. 2016)
Assay: DAP-seq on native, methylated leaf genomic DNA
Peaks: 1140
Target rule: peak summit from 1,000 bp upstream to 200 bp downstream of the gene start

Genes with a peak near their start (513):
PUM11, AT3G63006, AT2G24880, AT5G54930, AT2G27800, PIL2, AT1G53380, AT4G28260, AT2G08986, Phox2, ADR1, PP5.2, ACHT3, PAE1, AT2G22280, AT2G30600, AT4G37240, AT3G53235, NET4A, PIN1, AT2G41890, AT2G22802, ORA47, AT3G50880, AT2G24350,
AT2G28120, AT2G41920, AT2G28790, ISA1, AT1G28100, AT1G04684, TRM28, AT4G20250, ERF104, AT3G11280, AT5G01250, AT3G13000, CRU3, FH8, CYP704B1, AT2G27228, WOX13, AT1G34570, ABCC8, MAP70-5, AT2G46550, PHB1, AT5G09630, AOX1C, AT5G25230,
ABCG4, AT1G65830, AT3G57980, UBP18, AT2G05510, AAP6, GID1B, AT1G08985, EBP, BSMT1, AT5G65040, AT5G11370, AT2G35760, AT1G77790, AT2G38740, AT4G16970, RPI2, IDD1, AT2G35585, AT2G18860, U2.2, AT4G30880, AT4G01170, E12A11, AT1G70250,
POLGAMMA1, AT3G14380, AT5G03060, AT2G42955, AT1G77890, NCED9, AT1G02740, TET3, AT2G33260, AT3G28220, AT1G68070, AT3G11760, MYB1, AT5G52390, AT1G60630, AT4G01580, CYP71B4, AT1G04780, AT1G02750, AT1G67340, AT3G14140, AT5G16240, AT5G13620, AT5G23610, MYBR1,
AT1G10310, AT4G32390, AT2G37120, ATAF1, AT4G40080, BAP1, AT4G19570, TRI, AT2G32415, AT4G16550, AT2G44798, AT3G22968, AT2G30230, AT1G70950, AT1G51120, BAK1, AT4G00895, TLP8, AT1G22810, AT5G40140, AT5G39895, GATA20, AT1G10000, AT4G04630, AT4G29103,
AT1G13930, AT1G22882, ATG18H, EIL2, AT4G13170, NAC049, AT2G06420, AT1G03810, P4H5, CBF4, NDA2, UGT72B3, NAC047, LHW, MYBC1, AK-HSDH II, SDP1-LIKE, EXO70H2, AT5G43390, PHYB, AT5G05795, AT2G01023, AT5G61260, AT1G51670, NAP,
AT5G02570, RbcX2, BGAL14, AT1G52420, MYB96, AT1G69990, FUS9, AT1G77885, PEP7, ANT, AT5G07580, RIE1, AT1G77800, AT1G70505, AT1G31370, SCRL10, AT1G70750, AT1G30350, AT3G52561, WRKY11, AT5G16235, AT1G30755, AT1G44770, AT4G16260, INVH,
ATSDI1, RPT2, AT5G11230, BAM1, CIPK13, OBP1, AT3G17150, NF-YB3, TOM22-I, AT4G13800, MCCA, LCR53, AT5G44680, MES19, AT-HF, AT3G07500, PAO1, AT3G43490, AT4G24110, AT1G54410, AT5G37740, AT4G01180, AT3G02100, AT5G63230, AT2G31550,
AT2G43930, AT3G26235, AT2G40310, AT3G52070, AT1G74840, AT1G20310, AT1G76940, BZS1, AT4G21910, AT2G41475, EDS5, AT1G79600, APRR2, AT3G46890, AT2G35580, AT4G32175, SOB3, AT1G34470, AT2G30560, AT5G57785, DNMT2, AT2G31560, HB-12, CYP77B1, AT5G01260,
CPK29, AT1G11710, VFB1, AT4G18230, AT4G19670, AT2G39920, AT5G16286, SEOR1, AT5G16340, AT3G47800, VPS20.1, AT1G22830, AT5G40540, NDL2, AT5G49215, FER4, GUS2, AT5G03220, AT3G04860, DWA3, TEX1, LST8-2, MIR404, AT3G54440, AT1G07485,
COI1, RLK4, GID1A, AT1G61930, CHR4, MIR167d, scpl36, AT5G36260, HOL2, GSTZ1, CRK15, AT1G54420, AT4G16610, SINAT2, NAC016, AT5G05180, TRM9, AT1G30200, GA3OX2, iqd2, AT3G27320, WRKY9, AT3G19900, AT3G59940, KCO2,
AGO1, AT4G37190, CRS1, AT3G05830, AT3G61180, MYB27, AT1G73602, AT5G54400, AT5G45700, CID12, UBP17, OZF2, AT1G62420, CYP78A7, AT1G42440, AT2G05500, PDE340, AT1G60900, AT2G23690, PPI1, ERO2, AT4G29100, AT1G68185, AT5G56369, AT3G59170,
AT3G07000, AT4G33800, SLP2, AT3G20180, AT1G48280, DHDPS2, AT1G66475, NADP-ME1, NADK3, PAB7, AT3G56200, AT3G27150, AT4G15620, AT1G73200, AT5G35560, MBD12, ALPHA-SNAP2, CYSD2, AT4G32610, AT1G44780, AT3G21670, AT1G16080, ADNT1, AT1G74330, AT4G31270,
AT2G25480, MYB59, WNK2, CYP704A1, AT5G49110, SWEET6, AT3G14860, AT5G05790, AT4G09950, SIGA, LAS1, MIR166d, AT5G41920, RABH1d, AT2G33720, AT2G43340, AT5G64730, AT2G22620, NAC077, IRT2, AGT2, CINV2, AT3G57640, AMS, AT1G64255,
AT1G58007, AT1G80180, AT5G16285, FEY, MT2A, AT1G14450, AT5G49580, AT1G12030, AT5G49120, AT3G45900, SUVH5, AT2G40120, AT5G28830, AT1G50820, AT5G11650, AT3G28216, PYL2, PRK4, AT1G34350, AT3G17140, AT1G80570, NAT12, AT3G22970, AT3G21690, LCR7,
TEM1, AT4G11355, VIP2, emb2731, AT1G26970, RR19, AT5G63350, AT4G21970, AT1G54720, UMAMIT6, AT2G17920, AT4G16980, AT1G80870, AT1G77145, AT5G46920, CYP76G1, AT3G52060, SCPL19, AT5G20820, AT2G30830, AT3G01930, AAP8, RLT2, AT4G14272, AT5G49100,
FRU, AT4G31290, AT2G47670, HAM2, AT4G14530, NET3A, IAR4, CTL2, RHA1B, AT5G40340, AT4G00893, AT4G13970, AT1G66940, PIL5, AT3G41761, AT4G30250, AT1G70949, AT5G05090, TPR6, HAOX1, AT2G21520, AT1G12660, BT4, AT2G35155, AT2G39950,
BAG7, AT3G58800, AT3G50800, AT3G06040, AT5G36960, AT3G11285, VAT1, AT2G13450, AOP3, AT3G51220, AT2G07687, AT1G65120, CDG1, CYS2, AT2G47250, ERF10, AT4G29310, PUX1, AT4G29090, ARP5, AT1G52990, AT1G67520, AT3G22550, AT1G58110, SFR2,
AT4G27980, AT4G36000, PP7, AT2G44600, XF1, AT4G14780, NAGS1, AT1G74929, CAM1, RLP11, AT2G37670, AT1G56230, AT5G09500, AT5G67488, AT1G12890, AT1G04330, AT5G53750, FAO3, WRKY36, AT4G11350, AT4G28840, AT5G48310, AT4G11270, EMB2083, MEE44,
AT2G02103, AT4G03370, CARB, AT5G11360, ST2A, AT3G17130, AT4G17790, AT5G44600, SLAH2, AT5G65445, AT3G63003, CEV1, POLGAMMA2, AT1G12460, AT1G77200, HIK, AT2G28690, ASP2, TRM34, EC1.5, AT2G33850, AT2G42720, AT2G22050, AT5G03230, LrgB,
MYB21, AT5G41730, CRR4, OFP12, RLP35, AT5G64850, CYP94B3, UTR2, MYC2, AT4G11310, FBA4, RPL, AT1G03710

Family: C2H2
Product: C2H2 and C2HC zinc fingers superfamily protein
GEO sample: GSM1925247
